Organism: Homo sapiens
Source: Enrichr library BioPlex 2017
Set type: proteins that physically interact with the named protein or belong to its complex
Resource: http://bioplex.hms.harvard.edu/

Genes (19):
ADAM33 ASIC1 ATP5F1B ATP5F1D BAG3 CHRND ENTREP3 HSPA1B HSPA4 HSPA8 KIR3DL2 LIMD1 LRFN4 MT-ATP8 RCCD1 SPINT2 STUB1 TMPRSS3 ZNRF4

Set: SLC27A3
